# spinal artery

Organism: Mus musculus
Source: Alliance of Genome Resources curated wild-type expression
Aspect: anatomical structure

Genes expressed here (2):
- Acvrl1 (activin A receptor, type II-like 1): (TS26, knock-in reporter) PMID:12970115
- Set (SET nuclear proto-oncogene): (TS28, RNA in situ) PMID:10847589

Identifier: EMAPA:18241
Parent terms: is a artery
